Escherichia phage phiKT: curated Gene Ontology annotations
Source: UniProt-GOA
Evidence codes: EXP inferred from experiment

host cell plasma membrane (cellular component, GO:0020002)
- phiKT_00028 (Disruptin gp28): located in, EXP PMID:34339297
